Factor: STAT1 (signal transducer and activator of transcription 1) (part 2 of 9)
Species: Homo sapiens
Database: GTRD 20.06
Method: at least one ChIP-seq meta-cluster of the factor in the promoter, -1000 to +100 bp from the transcription start site

Bound genes, continued:
MED31, ZDHHC8, ENSG00000064489, FAM157D, DLG3, RABEPK, TCEA2, LOC124906144, AL161772.1, AL590609.3, ADAM12, RAB39A, JRKL, SLC35A3, LINC01970, AC022784.3, ATPAF2, AC010547.2, LSS, TMX2-CTNND1, MIS12, MTERF4, ENSG00000205971, MIR133B, CCL4L2,
ENSG00000254483, KDM5B, YJU2B, MEGF11, MIR210, ENSG00000257407, ENSG00000280326, TRRAP, ENSG00000271048, STK35, C11orf16, RPL29, CFAP44, CLCN1, SART1, NTRK1, METAP1D, ENSG00000260680, ZFPM2, BCO1, ENSG00000220412, CNOT3, R3HCC1L, EIF3L, TSPAN7,
SCAT1, ZBTB45, GBX2, LRRC45, BIK, ENSG00000283151, TCAIM, ELK3, SF3B3, PORCN, GYPE, COX7CP3, SMLR1, SEPTIN7P9, ENSG00000133808, SSR4P1, ENSG00000261804, AIMP2, CYSTM1, CFAP68, ENSG00000225779, ENSG00000225039, IP6K1, PXMP2, CYBRD1,
CD40, VTI1A, RNA5SP122, AC110058.1, ENSG00000279340, SUN1, SHISA3, FNIP2, UBE2Q1, MRPS35, MIR610, ENSG00000237929, LILRB1, DPH5, ELP6, AL138899.1, RNH1, LOC105372430, AC126118.1, KIRREL3, AL162424.1, ZNF804A, KTN1, EPHA10, GPS1,
NDUFB7, TRPV2, AC098484.2, SPESP1, PGAP4, PXMP4, LINC01637, RIT2, GFPT1, NAPG, ALDOA, LOC105372068, ZFP37, ERVE-5, AC067930.3, NUDC, ENSG00000260650, ENSG00000227183, THAP12, CEP192, KCTD11, EIF2AK2, NOBOX, RRM1, EPCAM,
GOLGA2P11, MICAL3, SLC28A3, DEFA6, ATP2C2, AC097491.1, NLRC5, TMOD3, RNF122, GAS2, ZCRB1, ENSG00000235354, BEND4, ENSG00000279434, ENSG00000239828, PHF10, IGLV11-55, MASP1, ENSG00000196951, RNF150, EMC8, MYL6B-AS1, AC021351.1, HMBS, RAB17,
ZNF517, ENSG00000228839, WDR27, RNU6-213P, EXOC3L1, GABRR3, CXCR2, NKTR, NUDT13, LEFTY1, CNDP2, AC058791.1, PLAC8, HCFC1, OSGIN1, FKBP1B, DNASE1L3, AC106820.4, ENSG00000257954, ASB7, ENSG00000270296, ENSG00000180385, BRI3P2, POLR2M, NPPA-AS1,
PXN-AS1, LINC01562, ZNF519, MED15, PRELP, AK1, SH3BP5, AL353052.1, NBPF9, LOC124900352, ENSG00000242163, MIR1972-2, RNF39, ZNF750, GPSM3, CYP7B1, RTN4RL1, LOC100419644, ENSG00000223503, GOLM2, RUNDC1, ENSG00000237021, KLHL6, KBTBD4, FPGT-TNNI3K,
LINC03063, FLAD1, ZNF256, ARHGEF15, HMX3, CHD4, EIF4G3, ZYG11B, PKD1, MIR4730, CPSF7, RECQL, LOC105369885, AC008655.2, SDHAF4, LINC01679, AL137246.2, ADPGK, SNORD70, ENSG00000269110, ELOVL5, ABHD16B, NBPF3, ENSG00000228903, RDUR,
MSTO1, ENSG00000237027, EPHA8, AC004148.1, SRGAP2, PRSS47P, AC239799.1, ROGDI, DPH3, DCUN1D3, ARMCX6, ANKLE2, PARP8, DUOX1, AC079305.3, AL133215.3, DPY19L2P2, RXRA, MSH5-SAPCD1, LOC105379109, LOC102546299, CSNK1G3, ENSG00000279302, SLIRP, WFIKKN1,
RPL23AP71, AC026191.1, ARL6IP6, RNU6-1157P, ZFP90, SCAND1, MSX2, PPP2CB, ENSG00000256030, THY1, WDR6, BST2, SNORD35A, GLG1, KIF17, ENSG00000279879, TUBB8, NAA35, ENSG00000266673, DCHS2, SNORD27, ENSG00000257599, KC6, DNAL1, TYW1B,
YPEL2, AC113361.1, FURIN, ENSG00000216439, H2AC15, RAPGEF3, ITPRID1, ENSG00000253688, ZNF230, AC012404.2, CFAP299, SLC30A6-DT, ZRANB2, NR2F2-AS1, H2AZ2, ZNF875, RBM4, MITF, LNPEP, IFT46, TSKU-AS1, MSANTD2, DSCAM-IT1, CCNE2, GORAB,
RPL18A, S100A5, ENSG00000258153, PSME1, GRB10, KMT5B, PPP1R1C, HNRNPC, ENSG00000139323, ENSG00000249669, ATP2A1, SNORD12C, SNORA63D, POGZ, BLOC1S6, TTC5, DMPK, ENSG00000243440, TOP3A, RANBP3, PNP, CCDC183-AS1, ENSG00000248926, ENSG00000237234, RN7SL446P,
HRCT1, PAFAH1B2P2, TMEM92, SMG7, LINC01825, ZNF767P, PGPEP1, AC012313.7, JMJD4, ZNF431, MINDY2, PPCDC, SH3BP5L, PRORP, ACSBG1, AL355526.1, CD81, AC129492.2, AP1AR, ENSG00000214189, ANXA7, SNAP91, ENSG00000165121, SREK1IP1, AL583722.2,
ENSG00000251535, CRTAM, RRP1, ENSG00000250770, AL121970.1, HDAC1, LOC124900430, AP004609.3, RNU6-1321P, ZNF433-AS1, LOC124900383, MIATNB, NAAA, SRI, MIR5588, MORN3, AC133550.3, OVOL2, RAN, THYN1, CAPN15, ENSG00000267595, MIR4736, SCFD1, ENSG00000279811,
RESF1, GOLGA4, CFHR4, RN7SL37P, NCOA5, DEF6, ENSG00000246560, ZDHHC20, MMP17, SAP30L, FARP1, AL445490.1, SPINT4, HACL1, CAPZB, SYT2, CPAMD8, TAF1C, ENSG00000233013, ENSG00000275011, AC144836.1, ZNF281, ENSG00000273974, PRKRA, STARD13-AS,
ANKFY1, NCBP3, AL357793.2, HIVEP1, ENSG00000236244, ANXA2R-AS1, DEFB130D, BTG2-DT, PARP1, RAD51AP2, RNY3, ZNF470-DT, AC026785.3, ARFGAP2, RNPEP, RPGR, CERKL, OAZ3, AL354892.1, ENSG00000260441, ENSG00000223546, LOC112268136, CWH43, CBX4, AC113146.1,
ENSG00000224427, PHLDB1, RPS3P2, LOC107984010, AL050343.2, LRRC37A6P, PDZD7, ST13, SAA1, HMGCLL1, AGBL2, ENSG00000253630, EYA2, FDX2, RNU6-163P, FOXP4-AS1, AL157904.1, MAU2, TMEM253, TRPC3, HAL, NRIP3-DT, LRP12, RPL6P28, NACA,
AC011815.1, ZNF793-AS1, MIR548AU, ENSG00000213104, BORCS6, BBS1, SARM1, ENSG00000231294, SQOR, TBX2, SLC52A2, FAM87B, TRIDDENT, RN7SKP49, ENSG00000278999, AC011466.1, RDX, CCNYL2, PSD, AC007656.1, ENSG00000258271, SIGLEC8, RPS18P1, ENSG00000237555, SLC28A3-AS1,
ZNF853, AC009720.1, STAG2, TRNP1, CYP4F33P, EEF1A1P23, ENSG00000261717, ZFY, ENSG00000145391, PDIA4, RBM4B, NOP10, TNS2, ZNF283, LEAP2, AC090587.2, AC004477.3, ANKS4B, ZNF304, RFC5, hsa-mir-423, AC005753.1, UNC119, ATE1, ENSG00000235214,
MRPS16, HIST2H2AA3, ABCA13, MUC12-AS1, SNX18P27, CD151, RWDD4, LRP4, PEX7, BBS9, TMA7, LINC02098, GRK3-AS1, LINC01250, MYO16, GPR68, ECD, DDX47, RAPGEF4, ZNF441, CTBP1, RN7SL35P, ENSG00000248587, RHCE, APOM,
ZNF662, TMEM196, RIC1, ZNF175, REXO2, ZNF276, SRF, AL357033.1, SMG9, SIRT5, SPATS2L, NQO2, ENSG00000279069, FGF9, AL606834.2, ENSG00000271855, MIR548AW, EEF1G, POLDIP2, PTGES3, NUDT17, PGR, ZCCHC4, LY86, ZNF615,
ZNF8-DT, MED12, C1QTNF5, STAB2, IFNL4, ERI2, IFI44, RNA5SP334, CFTR, ENSG00000223873, ZNF860, DCUN1D2, AC016737.2, FAM76AP1, TNK2, JPX, TCP11L1, LINC02014, SPTLC2, PRSS16, CDC6, LINC00957, AC006238.1, DHRS3, ENSG00000227766,
ATP6V1B1-AS1, AC073517.1, AL451069.2, DHRS12, ENSG00000273265, POLR1B, LPCAT2, AC074099.1, AC016550.2, BATF2, ENSG00000231584, ENSG00000189423, USP53, NABP1, SH3GL3, ENSG00000257303, UBE3B, GLIS2, F13A1, AGTPBP1, GLUD2, ELAC1, CHRM2, RNA5SP390, AC008608.2,
AC022364.1, MIR584, VTCN1, PECR, QARS1, ENSG00000275294, SEPHS1P6, OR4X1, PAQR8, TSPAN33, ZNF423, ENSG00000273433, RPL23AP16, PRR18, KPNB1-DT, AC128709.1, ZDHHC16, ENSG00000231072, JPT2, TLK1, RNU6-244P, ENSG00000236514, FRY, AC244502.3, PLP2,
TENT4A, WNK2, ZKSCAN8, CACNA1G, BMP8B, SCAND3-AS1, SZT2-AS1, KBTBD11, ENSG00000241788, AL354949.1, PDE9A, FAM209A, MBTPS1, RNF7, TRCR1, MORN2, AL353708.3, ENSG00000250247, ENSG00000224273, ENSG00000229409, SLIRP-OT1, MYO18B, TOGARAM2, RNU6-414P, TGIF2-RAB5IF,
COX10-DT, HECA, AL392086.1, ENSG00000257905, CDKN2B, SNRPG, EZH1, AP001157.1, LMAN1, ABCA4, OR1L1, ENSG00000257065, NAT14, PAICS, RAB28, ENSG00000253395, MRPL20, LOC101927413, AC113189.1, RPL7L1, ANO8, NUCKS1, TNPO3, AC009227.2, AC024941.1,
TMEM128, ENSG00000266933, IDI1, PKD1P3, ACTBP14, TWF2-DT, AL133343.1, GLB1, CRHBP, SLC25A13, P2RY11, ABL1, YWHAB, DUT-AS1, CDCA4, ENSG00000257126, ZSCAN9, ADD2, ZNF671, ENSG00000281010, RPS20, RBPJ, PAPLN, ZNF580, ZNF189,
UBQLN2, PIK3IP1, AC010551.2, MRM2, TXNDC17, COX5B, KAT5, SLC75A1, FBXO9, SPRED1, ATP2B1, GGH, IGLV3-7, RTL10, AC027682.4, ZNHIT2, TMEM237, PABPC1L, IL17D, MTND2P29, TBR1, ENSG00000246898, SSB, AC078852.2, TMEM230,
BEND5, ENSG00000255292, AC097532.1, GIN1, AC073655.2, SRCIN1, RFX2-AS1, SPHK1, AL354707.1, ENSG00000224616, GTF2A2, ENSG00000229744, SPP1, ABCD3, RPS29P27, ZNF8-ERVK3-1, NKX3-1, TAB2, LINC00640, MTCO3P2, XPO5, VPS26BP1, XRCC2, CFI, SCO2,
STX18-AS1, IBA57, MRS2, AC114956.1, HMOX1, ENSG00000258168, ZFAND2AP1, CAPNS1, ENSG00000227538, MRPL57, CYP2U1, NOS1AP, KCNG3, AC027031.2, LRRC38, HEBP1, EME2, RTCB, CD46, ENSG00000279865, MPST, INIP, MYL12B, CMAS, HGSNAT,
ACVR1B, TRMT6, HOXC5, ENSG00000225513, FRMPD1, ENSG00000279257, ALDH6A1, ENSG00000229582, SLC17A7, MCU, ENSG00000220871, ENSG00000237138, AC073263.2, TBX21, DNAJB14, GTF2H1, AL138760.1, ATAD3B, TSNARE1, ENSG00000227541, CXCL8, AC135782.2, AKAP1-DT, SECISBP2, NCF2,
ENSG00000259319, ZBTB7B, CAPN5, ZNF250, AC027801.4, LINC01074, SMS, MIR7848, ZNF780A, ENSG00000251648, SIK2, EVX2, MEST, CIMIP6, A1BG-AS1, ENSG00000278013, TGM1, CFAP157, LOC389602, ZNF488, FCRL5, DLGAP1-AS3, ESCO1, POLR1C, AC104506.1,
AL020994.3, ARL6IP5, IDO2, TBATA, RASGEF1B, TRIM25, DPF2, MAN1C1, ZFHX3, SPATA6L, LOC102723690, ENSG00000260782, LOC124906346, SEC14L1, SERPINA9, BMAL2, CDC37, SSTR5, PRPS1L1, MAP1A, ENSG00000231715, FKBP8, AP4B1, HBP1, ZER1,
NECTIN1, SMYD2, FBXL4, ARHGEF37, TMEM130, AC104365.2, EWSR1, RPL34P23, FGF18, LINC03062, ZNF516, GRAMD1C, EIF3G, STK17A, GNB1L, ZNF649, ISL1-DT, CNTNAP5-DT, KF459542.1, ENSG00000256594, PLEKHF1, SAMD7, ENSG00000257622, AC092468.1, MCRIP2,
SLC67A2, SLC25A12, LOC124905716, TTC9, SERPINB5, ENSG00000230955, ZNF479, ABI3, AL136114.1, TEP1, ENSG00000272647, AL138831.1, MLLT3, SEC23A-AS1, ENSG00000227008, RNF114, TPH2, TMEM70, UBAP1L, LOC105370532, MIER1, IL16, LOC124904039, NRBP1, TNFAIP2,
LINC00523, ANTKMT, NOC4L, SIPA1, ENSG00000271428, DNAJB9, CLU, MAGED2, MFSD1, LMOD3, ENSG00000140650, PACC1, ARID5A, ENSG00000278694, MAP3K20, SAFB, PRIMPOL, CELF1, B4GALT1, CCDC33, MVD, BCAS4, HLCS, MTCH2, TMLHE,
ENSG00000231467, PLPP6, LARS2, IGSF9, GADD45B, SNORD95, PCSK5, DCP1A, ETAA1, HSD11B1L, ATAD2, ADGRF1, SULT2B1, ACER2, FBLN2, SCARNA16, FEZ2, CETN3-AS1, NF1, AGFG1, MIR187, RNF26, AGO4, ZDHHC6, ACTN1-DT,
ALPL, ADPGK-AS1, ENSG00000249489, MOB4, LINC01228, RN7SL774P, SIGIRR, ENSG00000255198, PSCA, PLEKHB1, ENSG00000228918, MIR150, SELENOI, ENSG00000260103, TANC1, NICN1, RN7SL178P, USP31, AL136298.1, SLC29A3, NUP35, ZNF675, GBA1LP, PGM5, AP000350.5,
MCTP1, AC083843.2, TENT2, CYB5B, ENSG00000275968, CREBBP, LINC00896, C2orf42, ENSG00000178882, USO1, KLHDC9, RPL12, LINC01215, MEX3C, EEF1A1P8, UNKL, YPEL4, RPL7AP81, CLVS2, TMEM263-DT, FCHO2, ENSG00000280104, AVEN, CHN2, FOSL2,
CCT3, LINC01750, IRF3, C12orf75, SLC28A2-AS1, AFF4-DT, MAD2L1BP, KCNJ10, EDARADD, AC037486.1, AL445223.1, JKAMP, RPS6KA2, TRMT11, NDRG2, HMGB4, AL590714.1, MRPL24, ENSG00000265472, ARHGAP26, HPS4, MSC-AS1, ENSG00000242001, PODNL1, SNHG5,
LTAP1, LOC100133102, LOC124904917, NCOA2, PLIN5, NUP93-DT, ENSG00000260860, BMP2K-DT, AC010983.1, TIAL1, HNRNPF, ADGRL1-AS1, CHRNA1, MIR374A, DKKL1, SNORA57, OAS3, AC132872.2, CCNI2, YIPF3, PRRG4, LINC02466, ENSG00000240535, EGOT, UBQLN4,
DDX52, TUBGCP6, SPAG16, PPFIA2-AS1, DPY19L3-DT, RNU6-1281P, LOC101928014, TCERG1, ENSG00000273497, AGK, NPHP1, NME4, ENSG00000231933, EHD1, AC245014.1, MRGPRX6P, ENSG00000248394, ENSG00000273025, ENSG00000257114, FAM174A-DT, AC005244.2, LIMK1, RPL23P8, ENSG00000273129, RN7SL79P,
LINC01307, LINC01414, ENSG00000227946, NFS1, LOC124904151, GPLD1, ENSG00000278236, MON2-AS1, RNASET2, RN7SKP234, RHBDF2, ENSG00000232788, ENSG00000277427, VPS9D1, PET117, OAS2, FUOM, FAM9B, ENSG00000240359, COX7A2, BIN1, CHADL, MARF1, SPEN, AL513320.1,
AC016876.3, PHOSPHO1, ENSG00000255486, NT5E, MEX3A, ENSG00000254706, PDXDC2P, LINC01843, NFIA, FAM107A, DERL3, SOCS3-DT, TSTD2, AP000487.2, SH3PXD2B, AC121338.2, SGPP2, ETV2, MIR3927, GSX2, CRYBG2, SLC35B4, AC064801.1, TMEM150B, EPC1,
DCP2, SSBP2, ENSG00000267375, HNRNPK, AP1B1, GOLGA7B-DT, DUSP12, RP2, SGCE, ENSG00000112541, AC124067.4, PVT1, OR7E99P, MAZ, N4BP2L1, ENSG00000227992, ENSG00000259122, FXYD5, RNU6-380P, ENSG00000236616, TMEM143, LOC124906892, ENSG00000275645, TMEM52, HNRNPDP2,
MAPK4, ENSG00000280959, ATP6AP1-DT, POLG-DT, GVINP1, AP2A2, AL121885.1, LILRA1, ENSG00000257818, KCTD12, HLA-DQB2, MYCBPAP, NR6A1, TYK2, MTX3, RGS3, AGAP1-IT1, PCSK4, LOC124900476, TIGD7, STEAP2-AS1, FAP, ZNF296, KAT7, RPS6P10,
RIC8A, IGFLR1, HSPD1, HIBADH, KCNK4, C1orf226, S100PBP, MTCO1P4, FBXL3, APP-DT, ENSG00000205622, RIF1, MYO15B, TENT4B, INTS6L-AS1, TMEM223, LINC01736, ZFTA, YWHAH, AP003096.1, ENSG00000243518, RAB3D, AFG3L2, DPYSL5, AC012055.1,
CENPT, LINC01234, RALA, ENSG00000236021, AC012181.2, MRFAP1L1, TRGV10, COL4A2, ENSG00000223282, ENSG00000267179, RAP1GAP2, AL158147.1, LINC02971, TOX, ENSG00000224032, MIR567, ZNF555, TLL2, LINC00589, HLA-DPB2, MIF4GD-DT, DACH2, RBX1, ENSG00000224602, IDO1,
ENSG00000261459, HLX, LINC02908, RNF126, AC112907.3, B4GALT4, ACD, SEC61G-DT, DNM1, LRRK2, OR51F3P, ZFX-AS1, NUDT11, GGCTP1, AC005383.1, KHNYN, TLR1, LINC01586, LINC02032, TFIP11, GLT6D1, HLTF-AS1, OGDH, CBLB, CFAP69P1,
MAP1LC3B, AL138916.1, AC011611.2, ESYT2, ENSG00000238094, TXNDC5, MYO1F, MOB3A, SCN8A, AC003988.1, RAI1, USP12, ENSG00000257433, ENSG00000283010, DRAM1, AC011498.3, ENSG00000260624, SNRNP48, ENSG00000280987, AL355922.3, ZNF43, FOXL1, ENSG00000279488, BCL2L15, CLRN1,
ENSG00000258653, SLC30A7, SLC16A1P1, GJC2, AC005614.1, PTGER4, MIR3166, AFP, ENSG00000231881, VPS72, LAYN, PYCR3, AL136460.1, ENSG00000214347, SMAD2, ENSG00000278822, ENSG00000244036, AOAH, ENSG00000230882, ZMYND19, USP51, ADCY6, TMEM147, PTPN14, TXNL4A,
RN7SKP91, MRC2, DAPP1, ACTR3B, POGLUT3, LINC02210, FMO1, ANAPC2, MPV17L2, LOC124902100, LINC02582, ENSG00000282732, AL138694.1, NLRC3, HJURP, ESRRG, AC092687.3, ID3, ZNF620, ING4, MIR6863, KCTD15, DLL4, ANAPC7, PI4KA,
PRDX4, AC090229.1, PCGF3, ENSG00000258179, ENSG00000258769, EPB41L1, ZNF212, ENSG00000267334, DAZAP1, PDCD7, ITLN2, RABGEF1P2, KPNA3, ENSG00000122043, APEH, ENSG00000268455, PLCH1, KIF27, JMJD6, BUB1, ENSG00000258376, GDF7, FAM89B, SLC8A1, TMPRSS3,
SLFN13, CDH5, ENSG00000248192, LSM1, TOMM40, ST6GAL1, ENSG00000249673, AC004817.3, ENSG00000260657, IGHA1, PYROXD1, RPS17P7, SYNM, MIR4441, RNA5SP463, NACC1, PQBP1, MAP3K14, DDB2, DNAAF3-AS1, SBDS, ATP1B2, SEC11C, DMAC2L, NDUFB2,
MELK, RNU6-110P, ITGAV, ATR, XIAP, BECN1, ENSG00000239944, RBBP7, SLC12A2-DT, RNPEPL1, TARS3, KCNJ8, MIR6793, TNFRSF1A, CH25H, ENSG00000260742, ENSG00000259703, PMS2, ACTL11P, UBE3A, EGLN1, HMG20B, ERCC4, SSBP4, MACROH2A1,
LINC00881, TRA2A, ENSG00000272205, UBB, AL390208.1, ESRRA, B3GALT1, IGHV3-57, MED27, MXD1, ENSG00000266202, ENSG00000277757, GATM, EPS8L2, TECRL, NME1, TOB1-AS1, CIB1, CNKSR2, RASA3, LOC101929609, CCDC112, ENSG00000256861, RN7SL197P, F12,
C1GALT1C1, HSDL2, NOAZFP, CATSPER1, RNU6-390P, KMT2B, RNU6-748P, COA3, LAMC1-AS1, NCAPH, AC008269.2, CUL3, GK, ST6GALNAC2, PUSL1, AC024610.2, SOCS6, AC092119.2, GUF1, MEG3, ENSG00000279523, SEZ6, ENSG00000267432, ENSG00000230731, C17orf100,
AP1S2, OMD, BMPR1B, SEPTIN1, CCNK, ZBP1, SERPINF1, COL21A1, DOK7, GATC, NBPF1, BMP8A, OLFM2, ENSG00000275801, SLC25A36, AC112721.2, SURF6, CEP120, USP40, NEPRO-AS1, TMC7, AC013565.3, TCN1, PHLDA3, TRAPPC4,
BICD1, CRY1, KLHL26, ENSG00000244541, TOR1B, SYT11, CUTA, GPA33, PDGFRB, EMID1, ENSG00000270560, GDI1, HS2ST1, LOC730668, NPAT, BABAM1, CNTN4, SPINT1, ASGR1, ENSG00000255093, ENSG00000265453, TEDC1, LOC440180, ENSG00000261080, AGER,
DGCR6L, UFSP1, AC103409.1, VILL, SYCP2, KRT18P55, ENSG00000279071, AC241644.2, C19orf12, GRIN2C, NBPF14, RN7SL237P, CFAP54, RNA5SP346, ORAI2, LOC124900179, RNA5SP324, ENSG00000267022, BEST2, CMIP, NME8, SLC25A37, ENSG00000249740, HMGB1P50, ENSG00000269303,
ROR1, MIR548AY, ZNF205, MPLKIP, EPB41, ST6GAL2, AL162171.3, CNOT6L, ZNF516-AS1, ENSG00000119812, CCDC148, H4C16, AC019080.5, AL161421.1, ENSG00000176933, FBXO43, TMEM258, COX10, WASL-DT, DDRGK1, SNX10-AS1, TAF1B, C6orf120, PHF3, ENSG00000235636,
SLCO4A1, SNX27, AC112219.2, HSPA5-DT, THAP11, AC114546.2, CAMLG, AL732292.2, ARIH1, AL445685.1, ENSG00000231991, BLOC1S2, AC133552.5, ACTMAP, REEP3, ENSG00000238164, MAP2K7, EML3, AL662884.1, UTP11, AL136115.1, FXYD2, SMIM15, STIM1-AS1, TSPAN15,
TBXAS1, TENT5C, CD74, NFAM1, RBL2, TOX-DT, TRBV30, DEFB119, TJAP1, AC068473.5, TRERF1, RGS22, ZNF598, CRHR1, AC104695.4, H3C4, BRWD1, RN7SKP152, AIG1, GSDMB, EVL, OBI1, MPDZ, PHYH, DNAI3,
HIRA, AC116025.2, AC111194.1, AC053503.5, C19orf81, ATP6V0C, RPL7AP83, NDUFS4, AC005779.2, DAD1, ZNF491, ENSG00000248817, NAGLU, CPEB2-DT, ENSG00000279901, REPS2, CCL3, ENSG00000234393, SCAMP2, AC015802.5, LINC01979, ENSG00000279397, SPECC1L-ADORA2A, CACNA1H, ZNF486,
CLN5, AC005332.4, PAX1, RNU6-877P, ZNF554, ST6GALNAC1, ENSG00000253320, ENSG00000277922, PUS10, ENSG00000242770, ABHD15, CD27-AS1, B4GALT7, ENSG00000279809, ENSG00000260148, TP53TG5, AP001107.3, OR51B8P, KIF2C, LINC00989, ENSG00000243659, AC103724.3, ENSG00000239911, KRTAP1-4, CCRL2,
LOC124901524, AL135818.2, IGF1, CNTNAP1, WRNIP1, RIDA, CFL2, VPS41, ANKRD37, DHRS4L1, TRMT61B, SIL1, HECW1, ENSG00000255439, DYRK1B, ENSG00000255663, BCL2A1, STARD7, ETNK2, P4HA1, C8orf48, AP000911.1, ZMIZ2, ENSG00000222460, SMIM26,
AL352979.2, KRT80, SLC1A1, MIR3180-4, LRAT, KIF1C, AMOTL1, SIGLEC12, HOXB5, MAPKAPK5-AS1, AC092807.3, CHST7, ZNF148, AL355001.2, FOLR2, ENSG00000266969, ENSG00000221406, SNORA24B, NCAM2, RNU6-49P, BAD, ENSG00000272459, ENSG00000251396, AP1M2, LOC100420680,
FRG2GP, ENSG00000226004, PTGDS, MED14, RN7SL420P, EPHA7, ADRA1D, LINC01733, ENSG00000198857, PNRC1, TSPO, SPECC1-DT, COL1A2, TUBA3FP, CEP350, ENSG00000232202, NPSR1-AS1, RNU6-295P, ENSG00000245694, SKIC3, LINC01972, ENSG00000235189, ADORA1, TAF5L, MIR3939,
AL603840.1, UBALD2, LINC01229, ENSG00000197182, ZBED5, MLANA, RPS2P37, MIR1250, GAB4, PLPP5, CIAO1, AL158835.2, NAIF1, VASN, NUCB2, PAIP1, CDK2, LOC124904767, AC022441.2, ENSG00000267268, ALAD, INTS3, CFAP57, L3MBTL3, RMRP,
VMA22, SNORD61, ANKRD20A5P, RNASEH2B, SCN4A, POU2F1, EPGN, SYN1, STAG3, TBC1D2B, IMPDH2, TBC1D17, ENSG00000142539, MRPL47, AC008700.1, S100A10, LOC105375924, ENSG00000255568, MYL2, EFNA4, ENSG00000280426, ENSG00000235926, UXT-AS1, HSD17B7, PRG4,
PIGU, ENSG00000234060, GGN, RBM11, RN7SL716P, FCAMR, CRTC1, TALDO1, ENSG00000260797, VTRNA1-2, PIGW, SNX8, TGIF1, ENSG00000240121, TEAD4, MOCS3, RASAL3, MATR3, OXA1L, ADPRS, BRDT, PRR11, AL356218.1, MIR4513, LMNTD2,
PIK3C2B, DCLRE1A, ADGRE3, RN7SL145P, DERL2, GAPVD1, LOC124902769, IL27RA, ARL8A, NECAB1, SYVN1, DELE1, CHMP7, GORAB-AS1, PSORS1C1, LTC4S, AC005082.1, ENSG00000197536, VAMP3, MATCAP1, MEIOC, HOXB-AS4, CYB5A, LCN10, KIF20B,
PSPH, HK2-DT, EDC4, ENSG00000226025, KCNQ5, ITCH, SHKBP1, AL354811.1, PHYKPL, COL12A1, ZDHHC14, OR13C7, ENSG00000182109, ENSG00000238287, LINC02386, CTDP1-DT, GHET1, GHITM, LOXL3, PTK6, OR9R1P, AC093484.2, SATB1, ADIRF, CBX6,
DNASE1L1, ZNF841, UBE2F-SCLY, AC006504.7, AL365295.1, CSF1R, NID1, ANKS3, CDYL-AS1, ENSG00000248966, SUGT1P4-STRA6LP-CCDC180, CHI3L2, RAD1, TBX3, ARPP21-AS1, HLA-DRA, ENSG00000230256, PACSIN3, AL355075.3, ENSG00000228322, ENSG00000229947, S1PR5, CD300A, RNVU1-19, FADS2,
AC068413.1, CD300C, PTRH2, NMB, HERC6, AC008738.1, AC009108.2, LBHD1, AL360268.1, GRIA2, TUBB3P1, DNAJC2, AL353803.2, ZNF252P-AS1, RNU6-1069P, NTM, ENSG00000253520, CTDP1, ICMT-DT, MIR326, HYMAI, ENSG00000228639, LNX1, C1RL, AP005432.2,
AHCTF1, ENSG00000272677, EMG1, MSLN, NSL1, ENSG00000244159, PYROXD2, ABCD4, DND1, CDH11, TSEN15, GOLGB1, GRN, ENSG00000250159, H2AC13, ZNF30, LYPLAL1-DT, ENSG00000275078, MIIP, AP000894.4, TNFRSF21, TPM3, GPR162, RN7SKP297, TBL1XR1,
PPIL4, AL359258.2, AL357127.1, DCAF13, ZBTB20-AS4, CNOT12, KLK8, TMTC1, SORBS3, LOC102723701, ENO4, TRIM9, MIXL1, AC006511.4, ENSG00000237939, CHKB-CPT1B, PLEKHG4B, AC073610.2, ERLN, FAM167A, MRPS22, ENSG00000234496, MTMR12, LINC01933, SNORA73A,
DESI2, LOC100419073, RNU6ATAC2P, CHRNB2, GPATCH3, ENSG00000279673, RBM34, JAKMIP2, OR8J2, NAPB, TBC1D8, WEE2-AS1, SRL, AC123768.2, ATXN7L3-AS1, LCN2, ENSG00000279135, ENSG00000244668, FRRS1, AC025576.1, CYP2B7P, TRBV7-3, AC090457.1, MRM3, ENSG00000233951,
CLEC4M, PXDNL, ENSG00000271018, AL445645.1, FRMD3, LRP4-AS1, ENSG00000273812, AC008875.1, LENG8-AS1, KANK1, ENSG00000244653, ATP7B, MIR3202-2, FZD3, ENSG00000228065, BCL2, ENSG00000253456, ENSG00000275871, TVP23A, AL512770.1, ARHGEF33, IGFL3, LILRA4, BCORL1, H3-3B,
ZSCAN31, PCDH10-DT, HOXB-AS1, NOMO3, PPBPP1, AL160291.1, SFT2D2, BTN3A2, NACC2, PLD1, RBM12, P4HTM, LETM1, RBM11P1, RECQL5, HJV, PSMA5, BCDIN3D-AS1, DGKA, ZKSCAN3, XPNPEP1, SRSF3, AGMAT, CCR5, SPATA33,
NUDT1, AC104071.1, CCR2, USP37, MIR5787, PGBDF, PTOV1-AS1, HIVEP2, INO80B, RNU6-1083P, ENSG00000271779, RGL1, MTHFD1, MARCHF7, ENSG00000278986, ENSG00000259474, ZNF814, TPST1, LURAP1L-AS1, AC241644.3, GPHRB, RN7SL273P, DYNLL2, GRID2, ENSG00000251209,
NDUFV1, LINC01465, GPT2, UBTD2, AC005225.2, DZIP1, GRM8, AL359752.1, ENSG00000229666, AC092120.1, SGMS2, TTC39C, SLC37A2, ANTXRL, SH3BGRL, AC005789.1, TIMM21, LOC643014, CDHR3, KRT36, RPL30P10, RN7SL577P, DDIT4, ANKRD46, NDRG1,
PIGZ, SRCAP, CMTM3, FGL2, DNA2, AC008063.2, EPCIP-AS1, FAN1, MIR3168, ZBTB49, THOC1, MATK, KPNA6, TBX10, ELFN1, MAML1, ENOPH1, EYA1, FADS1, LINC02263, ENSG00000266904, FCGRT, TMEM231, LINC00520, H4C1,
KHDC1, ENSG00000226608, MC5R, SFPQ, MDFIC, NIT2, XPO6, KIF3A, PDGFA-DT, SYN3, LINC00886, DDX6, AL031123.2, COPS4, RRP9, NFE2L3, ABCE1P1, SORT1, ENSG00000257137, RRBP1, LINC02205, NAV2, LOC124900345, ENSG00000250900, NR1H5P,
RPL10AP11, FAM21EP, LOC119746555, ENSG00000223797, TAS2R39, RASD2, OR7K1P, CBX1, MACROD2, PAXIP1, AC010761.2, RPL21P65, TSLIG1, SNORD114-28, LINC02722, MCRS1, TTI2, LINC02054, COL4A2-AS2, TSHZ3, SCN1A, NPL, ENSG00000240960, ENSG00000261461, GFI1B,
DPH6, WIPI2, PM20D2, RNU6-289P, SH3D19, ENSG00000227540, AL161909.2, STXBP2, POLR2B, ENSG00000255409, VAMP2, MRPL44, ENSG00000256540, MAGOH, AL133330.1, ARNT2, ABHD13, TMC5, SH3PXD2A-AS1, HADH, NALCN, LINC01864, AL596087.3, IFITM1, GTF2F1,
AGBL5, NUBP2, SNORD96A, ADAMTS14, CFAP251, CTSC, PPM1F, MKS1, MED9, AC011484.1, CDC20-DT, NEUROD4, ENSG00000248444, PLXNC1, CABP1-DT, DUBR, C2CD2L, NDUFV2, PDZD2, RTEL1-TNFRSF6B, RN7SKP253, MACROD1, TGFBR2, MAST1, RNU6-1309P,
RFPL3S, LINC01555, ENO2, NINJ1, SLC1A3-AS1, SDHAF3, ENSG00000267699, GPR17, AL355310.1, MIR449C, WDR53, COX7BP4, DRD2, ENSG00000270111, ENSG00000181222, ENSG00000260526, SRM, AC139530.1, AC104623.1, ASIC4, RDH10, RNU2-17P, CCR3, BHMT2, CDK4,
TARBP2, NDUFAF8, RNA5SP207, SLC41A1, AGL, ASPRV1, FBXO32, LAP3, SAAL1, MRPS33, LRRN1, LAMC1, NDUFA6-DT, RNU5F-6P, RAB37, INPPL1, MYO5B, HECW2, FZD8, RPSAP31, LOXL2-AS1, SLC43A3, LINC02411, ENSG00000277830, RILPL2,
CCDC71L, P2RX5-TAX1BP3, CALHM6, ATP6V1A, INHBA-AS1, EEF1AKMT1, RNA5SP482, FAM86MP, NSRP1, ENSG00000274256, RTRAF, ENSG00000235013, ZNF420, AL139099.1, INO80E, PGM3, HS6ST2, AL354893.2, AC137579.2, MTX1, IDH1-AS1, FLVCR1, GNG12-AS1, VSTM2A, RPS26P24,
ENSG00000235058, LOC124900320, HM13, IFT74, SPATA41, TFAM, COLGALT1, ENSG00000268864, LMO2, AC008406.3, CDR2-DT, LINC02330, MIR3180-5, LOC101927793, CHMP3, AL021707.5, ANKRD23, MLH3, POLR3H, ORAI1, MIR6881, ADGRG3, UCK1, ENSG00000231510, MIR6080,
CA5A, CREB3L2, FARSB, PDIK1L, AC094104.1, ENSG00000279691, ENSG00000229875, FASTK, AC102945.1, ACTR2, ENSG00000261416, SLC45A4, ENSG00000242507, IFNAR2, LAMTOR1, TEPSIN, AP3M1, SORBS1, ZNF287, MAEA, PHIP, AC074135.2, MAN1B1-DT, TAF9, TINF2,
KILH, AC091564.6, LINC02762, LRRC1, ENSG00000228173, VEGFA, CFAP184, KBTBD3, BMI1, CCL1, RRM2B, AC010982.1, MPHOSPH6, ENSG00000261553, INSIG1, ZNF692-DT, RNU7-1, LCE1E, TRPS1, VAV3, RN7SKP121, SLC11A2, CCDC91, PPP4R3A, PEAR1,
ENSG00000271490, FAM86GP, NECTIN2, RAB3C, WASHC4, ENSG00000186301, ENSG00000257924, MAGEF1, PDXDC1, AL590705.1, KXD1, ENSG00000237139, TMEM191B, TMEM100, APOOL, SCLY, UBE4A, ZNF833P, TTC23, DNAH12, DLL1, AC092675.2, MIR3661, MIR4449, RNA5SP60,
APBA1, OSR2, TMT1A, ARHGEF1, KMT5A, DNAH10, MYH11, SH3KBP1, MAGED1, ENSG00000280211, ATP5F1BP1, ZDHHC2, RN7SKP192, LINC00494, FGD3, VNN3P, GP6, C21orf58, PTPRCAP, MIR1305, IFT54, ENSG00000144455, MTND3P5, TCP11L2, SLC35F5,
AC062015.1, ENSG00000279663, ENSG00000244422, HDAC11, MGARP, KCNQ1DN, AC126178.1, RAB27A, SH2B2, MANEAL, ENSG00000203546, CACNG8, AHRR, AL136164.4, BCAR1, TPGS2, STK3, ENSG00000263370, ENSG00000283635, SPTA1, RRP7A, TIMM50, MIR4470, GRM7-AS3, HCFC2,
LINC01116, CXADR, AC087854.1, CNGA3, SLC24A4, FERMT2, TGS1, TM9SF1, ENSG00000281721, GPR87, ENSG00000279123, STX6, RPL30P3, GFOD2, AC009088.2, MOB3B, GNG7, CEP68, TXNDC11, HDC, PSMD7-DT, ABRAXAS2, TST, LOC124900291, U47924.2,
LINC02072, RAP2C-AS1, SMTN, AEBP2, SLC5A3, PADI4, SREBF1, ENSG00000234268, HDLBP, TMEM50A, BNIP1, ENSG00000259467, MAL2, MTA1, IGLV2-18, ZNF225, BNIP2, MRPL49P1, RAD54B, RECQL4, RRS1-DT, NBEAL1, ZBTB9, AL390860.1, MAP3K15,
ENSG00000182257, DEFA4, SNORD52, ENSG00000267800, RHBDD1, ENSG00000258674, SLC45A1, DYSF, AL031665.2, ENSG00000256948, EPHA1, YARS1, TZMP1, ENSG00000188223, CHST4, CRYZL2P-SEC16B, RNF185, NME3, E2F1, ENSG00000232455, TRNAU1AP, VHL, COG2, RALB, INSYN2A,
ENSG00000280190, MSRB2, LUC7L, GARRE1, ENSG00000282718, PGM2L1, ATP5MK, ENSG00000279005, FLNA, M6PR, GBP3, ENSG00000224647, XXYLT1-AS2, RPLP2, MVP, MYL4, CYP2R1, LOC124903031, RPSAP21, ENSG00000254286, LINC02482, ENSG00000253105, KRT7, DIDO1, LIG4,
ENSG00000230521, AC013726.1, ZNF706, KAT8, ACVR2A, CAPN10-DT, AASDHPPT, PDZD8, ZNRF1, PSMC5, GARIN2, AC091820.2, CLIC4, ENSG00000268758, FAM185A, EBI3, MECR, SLC6A14P3, RASL11B, RIMS1, DEAF1, ZNF462, HRH1, MIR9-3HG, C19orf48P,
LINC00921, BEX1, GTF3A, APAF1, ENSG00000276556, MLPH, DIAPH2-AS1, SNW1, ENSG00000271538, LINC00385, LOC124903931, TFE3, TUBB4B, RN7SL516P, PPM1K-DT, ENSG00000273360, IFIT2, SLC26A10P, IGHV3-60, ENSG00000273272, FAM120A, GAK, LINC02179, DYNLT3, ENSG00000260806,
WBP1, RPS8, ENSG00000273654, ENSG00000229407, ELAC2, AASDH, NRG4, AP001615.1, KNOP1, RPL7AP55, SLC25A21-AS1, UBAC2-AS1, AL445647.1, ZNF654, DPYD-AS1, KLHL20, LINC00487, AL691482.3, CIITA, EVI5, SLC39A10, ENSG00000251680, RBM27, LOC124903398, PIGQ,
KRTDAP, DIAPH1, MIR2276, PEX5, ASGR2, ENSG00000232946, NDUFB2-AS1, LINC02168, CXXC1, ENSG00000267691, AC087664.1, MIR9-1HG, DERL1, ENSG00000168746, MOG, ENSG00000268790, OR6K4P, NOTCH1, RNF115, FAM228B, ENSG00000188185, FAHD1, COSMOC, SNHG25, ZAP70,
LOC105378482, ENSG00000240774, CLDN19, CDC25A, CCDC102B, SYNGR2, PTPRM, AC009063.1, LOC100533848, AP000688.3, PSD3, SLC35E4, ACO1, CLOCK, SRR, NDUFC2-KCTD14, AC093766.1, TSPAN3, KCNK1, DCUN1D5, TAGAP, TTC32, HOXD8, SGCA, SLC44A2,
HBG2, ODAD1, ARHGDIA, RABL2A, FAAP20, RNU6-2, ADAMTSL4-AS2, UTP20, ACAT1, BROX, MIR146B, FNIP1, TAP1, AL451081.1, ZCCHC7, OSBPL1A, TADA2B, PITPNC1, ACAD10, HCAR2, LINC00690, EPS15-AS1, MOB3C, ENSG00000250080, MROCKI,
MEF2C-AS2, AC064836.3, EIF4E2, ENSG00000272384, ENSG00000226595, AC092119.3, MIR626, GUCD1, ZNF585B, VDAC2, PKD1L2, TIGD4, ENSG00000249590, KLHL18, SEPTIN4, ENSG00000241984, ANKRD54, VIPAS39, ENSG00000181135, ENSG00000249881, TLR4, CTSF, RPL27A, AC145285.2, MATN1,
LOC124900372, AC090651.1, SCUBE3, PLA2G2C, DCAF16, RASSF5, MRPS9-AS2, ANKRD1, AC113133.1, AKR1B1, VSX1, MIR1293, ENSG00000272195, ERP27, FRMPD2, ENPP1, ZBTB44, GTF2IRD2B, CD200R1, ARVCF, MRGPRD, KIFC3, ATP8B1-AS1, SLC25A42, AP003715.1,
SPATA1, SEMA5B, UPF1, RN7SL635P, AC130456.1, TFPT, DEPDC1, THOC3, LINC01802, AC077690.1, LYSMD1, AKAP17A, SMC2, VCF2, ZNF514, RFX1, TRIM31, ENSG00000215158, HSD17B4, ENSG00000244627, USP39, LINC02465, DNAJB6P6, PRDX5, PRPS1
